microtubule organizing center part (GO:0044450)
Caenorhabditis elegans, WormEnrichr library GO Cellular Component AutoRIF Predicted zscore

Set type: genes predicted for the term from their co-expression with genes already linked to it

Genes (200):
alg-5 ani-1 ani-2 apc-1 apr-1 ari-1.4 athp-1 athp-2 bltp-2 brf-1 C08F8.3 C27D9.1 C28A5.1 C34C12.2 C49F5.6 C50B6.3 C50F2.2 capg-1 ccep-97 cdt-2 cec-3 ced-3 cids-2 citk-1 citk-2
cpb-3 ctf-4 cyk-4 D1044.6 dcap-2 deps-1 div-1 dna-2 dnj-5 dnsn-1 dog-1 dsh-2 dut-1 ect-2 efl-1 egg-6 ekl-6 emb-5 ergo-1 F12F6.1 F23D12.2 F26G1.1 F30F8.1 F31F6.1 F31F6.2
F33E11.3 F33H2.2 F40F8.11 F46B6.5 F54D5.9 F59E12.1 fbxl-2 gei-6 gla-3 gld-3 gldr-2 glp-1 gon-14 gon-4 gsox-1 hcp-1 hcp-2 hcp-4 hcp-6 hda-6 him-1 him-17 hira-1 hrde-1 hsr-9
icp-1 ifet-1 ints-2 ints-7 isw-1 K09E3.7 K12D12.5 klp-18 klp-19 lem-4 let-99 lex-1 lin-36 lin-5 maph-1.2 mat-1 mbtr-1 mcd-1 mcm-10 mcm-2 mcm-3 mcm-4 mcm-7 meg-2 meg-3
meg-4 mel-28 mes-1 mes-4 mex-1 mex-5 mig-5 mip-2 mre-11 mrp-4 nasp-2 natc-1 nefr-1 nemp-1 nop-1 nos-1 nos-3 npp-10 npp-14 npp-15 npp-21 npp-3 npp-8 npp-9 ntl-2.2
orc-1 orc-4 par-3 pash-1 patr-1 pcaf-1 pir-2 plk-1 pold-1 pole-1 pqn-59 pri-1 puf-10 puf-7 R09A8.2 rcor-1 rde-10 rif-1.1 rnr-1 rpn-2 rsa-2 sas-1 scc-1 scc-3 sep-1
set-21 set-9 sgo-1 sin-3 skpt-1 smc-3 smc-4 smc-6 smgl-2 snpc-1.1 snpc-4 snrp-200 spd-2 spt-16 srgp-1 sumv-1 sun-1 sur-2 T05F1.2 T07C4.3 T07F8.4 T12C9.7 T16G12.6 tbb-1 tftc-3
tim-1 tlk-1 tmem-131 top-2 trcs-2 ttc-5 ubq-1 ubr-5 ulp-2 unc-71 usp-48 wago-1 wapl-1 wdr-5.3 wee-1.3 Y48G1C.8 Y53F4B.9 Y57A10A.31 Y67H2A.10 Y77E11A.7 zen-4 zif-1 ztf-18 zyg-12 zyg-9
